Organism: Homo sapiens
Source: DSigDB
Evidence: ChEMBL activity

Targets (1):
- NPSR1 (neuropeptide S receptor 1): Potency 2511.9 nM

Compound: difluprednate
